Organism: Homo sapiens
Source: Harmonizome dataset DISEASES Text-mining Gene-Disease Association Evidence Scores 2025 (part 1 of 2)
Set type: disease
Association: gene-disease associations from automated text-mining of biomedical literature
Measurement: association by text-mining

Genes (3908):
MAPT, APP, APOE, TARDBP, SNCA, C9orf72, PSEN1, BCHE, PSEN2, BACE1, BDNF, ACHE, NEFL, FUS, GRN, TREM2, PRNP, IL6, IL1B, HTT, VCP, SOD1, SLC6A3, INS, YWHAQ,
AIF1, ALB, TNF, CHMP2B, LRRK2, GFAP, MAOB, CHAT, DLG4, PRKN, ACE, GSK3B, CLU, IDE, SORL1, CRP, ABCA7, PINK1, CDK5, NGF, PICALM, RBFOX3, TMEM106B, PARK7, UBQLN2,
CREB1, SYP, TH, NRGN, BIN1, CASP3, AKT1, NOTCH3, MAOA, S100B, SQSTM1, PHF1, ACTB, IGF1, ATP13A2, MMEL1, IL10, SYN1, GRIN2B, TYROBP, TOMM40, COMT, GAPDH, ATXN2, PXDNL,
PXDN, ITIH4, CCL2, MTOR, ADAM10, SIRT1, CD4, GDNF, SNCB, NCSTN, SNAP25, HNRNPA1, IFNG, TSPO, CHCHD10, CDR2, OPTN, IL1A, TLR4, NEFH, VPS35, SLC1A2, FMR1, CHI3L1, NTRK2,
ITM2B, GRIA1, CYCS, BCL2, TBK1, DNAH8, PSENEN, GRIN2A, MAP2, APH1A, ATP12A, ATP4A, CTSD, CA4, MBP, GPX3, GPX7, GPX6, GPX8, GPX5, GPX2, LRP1, LEP, PPARGC1A, JUN,
HMOX1, PPARG, HSPA4, TGFB1, PTGS2, RBM8A, REN, CLDN5, NFKB1, PIK3CG, DCX, PIK3CB, MME, PIK3CD, CD68, SLC18A2, CD2AP, NPC1, CXCL8, SERPINI1, PIK3CA, AGER, MS4A6A, TTR, VAPB,
BECN1, PVALB, UCHL1, SORT1, HCRT, BACE2, NFE2L2, HTR2A, IL4, IL18, LRTOMT, CX3CR1, MMP9, TIA1, CD33, AGT, SIGMAR1, HNRNPA2B1, IAPP, MATR3, INSR, CST3, VSNL1, DCTN1, FYN,
TP53, HTR1A, GCG, TFEB, SLC17A7, CASP1, CALM3, CAMK2A, LAMP1, PRKACB, PRKACA, CTSB, DYRK1A, DRD2, PRKACG, CCR5, SLC18A3, GAP43, FOS, MAPK3, SLC6A4, ICAM1, ENO2, SNCG, BAX,
SERPINA3, CALB1, CD8A, NPC2, CALML5, CSF1R, OCLN, SLC1A3, THY1, ALS2, CALML3, CX3CL1, SV2A, CALML4, CALML6, HSPA8, FGF2, RELN, SYN2, VCAM1, NLRP3, PLAT, POMC, NOS3, CCL3,
TMEM119, ABCA1, IL2, CXCL10, TLR2, HNRNPDL, MFN2, HMGCR, DNM1L, PIK3C3, ACE2, ITGAM, MAP1B, APOA1, NES, ATXN3, DBH, GSR, HSP90AA1, DPP4, SYN3, GRIA2, EGF, DNAJC5, IRS1,
VAMP2, RAB5A, NPY, HSP90AB1, CRH, SST, LGALS4, SYT1, CHCHD2, OXT, SYNJ1, ATG7, SCARB2, PLA2G6, UNC13A, CCL5, ULK1, TJP1, APLP1, GRM5, GPT, ADIPOQ, IL17A, SMCR8, EPHA1,
TBP, NOTCH2NLC, CYBB, CLN3, SETX, EDN1, VDAC1, MTHFR, OSTF1, HNRNPC, NEFM, NPTX2, ESR1, UBQLN1, STAT3, CTNNB1, ATG5, DBN1, SNCAIP, GLP1R, NOTCH2NLA, ATXN1, G3BP1, CYP2D6, APBB1,
LGI1, MS4A4E, NTF3, SRC, APOB, VGF, P2RY12, APLP2, CYP46A1, TMEM175, PLD3, FBXO7, A2M, DDC, SCARB1, CACNA1A, ATXN7, OPA1, PFN1, INA, SPG11, ZCWPW1, CXCR4, CLN6, CCL4,
GHRL, NHLRC1, HIF1A, ITPR1, CNTF, TAC1, WDR41, APOC1, GRIN1, NTRK1, HSPA5, CYREN, MOBP, CTSS, C3, TXN, GAD1, RIN3, CD36, MECP2, VPS13C, MFN1, TFAM, GAD2, KEAP1,
DNAJB1, CKB, FNDC5, RRM1, MAP1LC3B, OLIG2, SMPD1, PSAP, KIF5A, HDAC6, LDLR, ABI3, NGFR, FOXO3, CASS4, NPPB, SPAST, NEUROG2, FIS1, INPP5D, CKM, CKMT1B, PTK2B, SLC2A4, ATXN3L,
HDAC9, CNTNAP2, STMN2, MAP1A, CCR2, PTPRC, GSK3A, DPYSL2, TFRC, STUB1, IFNB1, SIRT3, CKMT2, PPARA, CSF1, GLUL, IL13, NOS1, TXNDC9, CELF1, NFKBIA, TOMM20, SLC2A3, CASP9, MYC,
ATN1, CSF2, CLN5, PPT1, LRP8, EIF2AK3, EPM2A, PLP1, SOD2, TUBA4A, SLC24A4, RAB3A, MOG, DNAJC6, DNM1, ADAM17, MAF, SMN1, MBNL1, SIRT2, TNPO1, RD3, GABARAPL1, ECE2, GABARAPL2,
RMDN3, NEK1, RAP1GDS1, MS4A6E, MAPK8, HTRA2, NR4A2, LAMP2, CCNF, PON1, ARC, EWSR1, CFL1, ATXN10, CP, RHOA, FIG4, ESR2, DNMT1, ITPR3, HOMER1, CD200, TNFRSF1A, PPIG, SLC5A2,
GLB1, MYD88, IGLON5, CFL2, WDR45, EPO, DRD1, C4A, KL, RPS6KB1, NR3C1, PTEN, B2M, ADORA2A, GRIA4, NRXN1, DISC1, FCGR3B, MADD, RRM2, ATF6, FERMT2, ERVW-1, XDH, SERPINE1,
CYP3A4, PANK2, SOX2, CHIT1, HMGB1, FCGR3A, RCAN1, PTH, HTR2C, NOS2, IL34, SLC2A1, NME8, VWF, H3C12, HNRNPA3, SMN2, LRP10, H3-3B, BCL2L1, C1QA, TPPP, KCNA3, TTBK1, H3-5,
IDO1, H3-4, SLC17A6, PDGFRB, H3C13, FN1, HLA-DRB5, EIF4G1, CST7, EGR1, NTF4, CCL11, CALCOCO2, RAB29, MPO, IFNA1, EIF2AK2, PPP1R3A, KNG1, FOXO1, ERN1, MS4A4A, MGAM, CLN8, MEF2C,
NKRF, PHGDH, ATG12, NPTXR, CXCL12, MYH14, GRIA3, RAB11A, NQO1, FABP3, DNAJC13, SFPQ, SI, TRIM32, MTR, DPP6, FXN, PLCG2, GSN, RAB39B, HNRNPH1, CBS, HSPB1, MMP2, CD300C,
SELE, NRXN2, APH1B, AGTR1, CAPN1, PURA, RAB8A, CASP8, FGF8, TRPV1, SLC30A3, ECE1, AMPH, NLGN1, PECAM1, QPCT, MFSD2A, MAPK1, MAP1S, CANX, FURIN, PPIF, HDAC1, L1CAM, XBP1,
NBR1, ACO1, CNR1, CXCL1, CTRL, HSPB3, CD63, CNP, EGFR, F2, FGF20, F3, PLG, MMP3, CAMK4, RB1CC1, VLDLR, PABPC1, STAT1, CD163, GIGYF2, MAG, SERPINA1, FGF13, HNRNPH2,
GABARAP, VIM, DRD3, GPNMB, TIAL1, TIMP1, SLC6A2, HTR6, VIP, ANXA11, EIF2S1, C4B, TMEM230, CACNA1C, GRM2, CSF3, CTSF, POLG, VPS4A, TBL1X, ARG1, ATM, XPR1, CHRM1, GALC,
KLK6, HSPB8, LTF, FLOT1, LCN2, TXNIP, GJA1, CYP27A1, HSPB2, FGF4, FXR1, APOD, PPP2R2B, IRS2, DAO, CLOCK, PPP1R1B, NAGLU, MRC1, RTN4, ACO2, DES, SPP1, FGF17, CDK5R1,
FXR2, CRHR1, EEA1, HDAC2, PPIA, SLC32A1, CYP2C19, ATG13, ALDH1L1, HRH3, FGF9, FGF6, ADRB2, PARP1, FGF5, CAV1, SHH, ADNP, IL5, IGF1R, DICER1, TSG101, CALB2, FGF18, POLI,
CASP6, PHF6, CD44, OPRM1, RHOT1, LGALS3, FGF22, HP, FGF10, FGF7, TPP1, SYT11, STX1B, C19orf12, PDE4A, FGF16, IDO2, RAB10, ALDH7A1, KLF4, PER2, TLR3, CCK, PNMA2, MBNL2,
SYK, FGF3, AGFG1, PAX6, DROSHA, CSTB, GRM1, OPN4, CD9, PCSK9, NOP56, CREBBP, HSPA9, SORCS1, CYP1A2, SPI1, GAL, CA1, TAF15, IGF2, RANGAP1, LMNB1, CETP, EP300, MFGE8,
NCAM1, MAP3K5, CDKN2A, NEUROD1, RABIF, AVP, IL15, DNTT, SRSF1, UFD1, JPH3, CD81, REST, SLCO6A1, RYR2, PCSK5, SPG7, SCIN, C3AR1, ANXA5, COL4A1, NOX4, MCU, GPHN, SLC1A1,
UBQLN3, NRG1, SIRT6, SELP, RETNLB, LOX, NTS, ARRB2, ABCB1, LRP2, C1QB, TUBB3, ITK, GOLPH3, IL3, MAPK14, SLC20A2, CDC42, GPT2, PTGS1, CDH5, CD40, NRTN, UBXN6, RETN,
ELAVL4, DDIT3, ANG, P4HB, SDF4, DNMT3A, IL7, MFSD8, SLC11A2, FAAH, KANSL1, RYR1, TRAF6, MS4A8, KCNJ10, SUCO, PRL, PIR, CR1L, VPS26A, UBQLN4, BAG3, ANK1, COX4I1, GPX4,
UGCG, CALHM1, AGRN, CTSL, ABCG1, IKBKB, SREBF2, MCOLN1, EIF4E, GRIN2D, OGA, JAK2, ARRB1, IL33, SHANK3, NAMPT, KAT2B, ATF4, DPP10, RBFOX1, RAB7A, APOA2, ATG14, CRY1, ITGAX,
CPLX1, GRIN2C, PPP2CA, HLA-DRB1, PDE5A, NR3C2, AMY1B, RIPK1, GDF15, NPLOC4, HSPA1B, CLEC7A, YWHAZ, KLC1, RELA, ADCYAP1, H1-2, POU5F1, PDYN, APBB2, CD86, SH3GL2, UCP2, IL1R1, FKBP5,
NFE2, BCL11B, ATP7A, DUOX1, POTEF, EPHA4, KCTD7, CAMK2G, RAB1A, CFH, CFAP410, GRM3, MFF, NUCLEOLIN, CYP2C9, SYNPO, HPRT1, PTBP1, SPON1, NPTX1, WWC1, TLR9, NOTCH1, COQ2, PPP1R9B,
CNBP, LPL, STX6, LEPR, DENR, EXOC3L2, AGRP, YWHAG, KITLG, LMX1A, UNC119, EEF2, AR, GSDMD, CPLX2, DLG2, PDGFB, IRF3, ELN, FTL, PLA2G7, TNFRSF21, BNIP3, RNF216, IQCK,
CS, GSAP, ASAH1, TNFRSF1B, LINGO1, RIC8B, CRY2, ATG3, CGAS, TMPRSS2, NLRP1, OSCAR, NRCAM, PKM, APOC3, BCL2L11, NPPA, TRPM7, WIPI1, PILRA, PRKCA, CAMKK2, PRKG1, MBNL3, GC,
BCAN, SCN1A, ACRV1, BNIP3L, PRKCG, PARL, FGF21, SMPD2, SPTLC1, SGSH, ST13, PLK2, NRF1, FASLG, HDAC4, CYP19A1, SMPD3, MT1E, AHR, KAT2A, RPTOR, NGB, CHRFAM7A, UNC5C, AMBRA1,
STX1A, ATG16L1, CACNA1D, SYT12, HDAC3, CCND1, REL, STXBP1, TBR1, RASA1, AGO2, CAST, BRCA1, CD47, PHF13, HTR1B, ALDH2, ARSA, HFE, CTSV, CD200R1, CPZ, IL16, HNRNPK, TREM1,
PITX3, TDO2, CD40LG, DNMT3B, SHC1, MAP1LC3A, APCS, EIF2AK4, CCR3, ENO1, SYNGR3, CSNK1D, GUSB, NMNAT2, SERPING1, HAMP, DNAJB6, SUMO1, DUOX2, MAPK12, PTGDS, MERTK, ADAM9, PTPN5, LRP4,
SEMA3A, MSTN, VPS13A, PPARD, FUNDC1, SOX1, NOX1, DMPK, TLR7, APAF1, ATG101, TWNK, SRXN1, RHO, PREP, VTN, VPS29, GRIP1, UBE3A, ASCL1, MGLL, GOT2, LGMN, FTO, CFTR,
CALR, PIK3R4, DST, TREML2, SLC6A1, RHBDL2, IGF2R, KLC2, ABCG2, HTR2B, EPRS1, SORCS3, PLA2G4A, SAA1, KLC3, ROCK1, PGK1, TJP2, H2AC18, H2AC20, PCNA, TRPM2, ECHDC3, CAPN2, DMD,
BGLAP, MAPK11, XPO1, LSM2, KHDRBS1, NCAN, FCGR2B, H2BC21, TSC2, FOXP3, PIWIL1, STH, AADAT, DPYSL5, SLC40A1, LIMK1, SPTLC2, TAX1BP1, CXCL9, CD38, CNTN2, KDR, NLGN2, WIPI2, FTH1,
OGG1, CDH17, ABL1, NTSR1, LMNA, MAPK13, NPAS4, CHGB, SREBF1, HTRA1, UBB, RTN4R, TERT, CNMD, MB, NR1D1, SORCS2, RHEB, DRD4, CDKN1A, EPHX2, UBE4B, SRSF2, CHM, IRF7,
PIWIL4, BLVRA, GSTM1, NECTIN2, PPY, MMP10, IL1RN, LTA, STX17, DKK1, SHBG, CD34, ELAVL1, APPL1, C5AR1, SCG2, HM13, CHGA, COL4A2, AP2B1, CASP2, GRIN3A, NCF1, AIM2, SLC2A2,
SEPTIN5, PYY, APOC2, PNMA3, PCSK1N, TRPA1, SARM1, DGCR8, GBA2, PDE10A, TNFSF11, ABCC9, IFNA2, SAA2, PYCARD, CD74, FOXP2, SPPL2A, FOXG1, RPH3A, AP1G1, GCLC, ERVFRD-1, IKBKG, NEDD4,
ADARB2, AXL, P2RX7, SLC12A5, NRXN3, CHRM2, GRIK1, EPHB2, ERV3-1, GNRH1, MARK4, CEBPB, MIF, ENG, IRAK1, SYT2, NLGN3, IFITM3, SLC12A2, TYR, EIF4A1, SRR, GRID2, GPR37, HSPG2,
MMP1, CD19, HRH1, GPER1, GRIK2, TRPV4, GABRA1, ATP7B, ITGB2, WDFY3, PER3, ATG10, JAG1, PDE4D, MARK2, NANOG, ZC3H14, EIF4A2, SOCS3, CLSTN1, P2RY13, ALOX5, SPHK1, CLDN1, HLA-DRA,
AMY2A, IGFBP3, GLRX, PTPN1, TRA2B, TXN2, ADORA1, SPTLC3, RPS6KB2, TMBIM4, FLT1, KAT5, ZNF44, ATG9A, STMN1, KCNA1, ZNF763, UCP1, ADM, ZNF436, ISL1, CTCF, ZNF629, RHOT2, ZNF569,
XPNPEP2, FABP7, ZNF501, CTRB1, SP1, CA2, OLIG1, AGTR2, ERBB4, IGFBP2, KYNU, CAMK2B, KMO, PRDX6, GPR34, LPA, IL9, SIRT7, GRB2, COL17A1, ROCK2, NTN1, CHRNA4, TET1, TYRP1,
TTBK2, OXTR, CTRB2, GNAQ, CRYAB, NLGN4X, APEX1, KLC4, PRDX2, IDH2, H4C6, KCNH2, FCGR2A, CALCR, TOMM70, IDH1, MAP2K1, HSP90B1, CARTPT, CLDN7, CCNA2, KCNA2, SLC6A11, HSPA1A, TRH,
GPR55, DDX3X, STIM1, PICK1, SHMT1, WNT2, CTSA, LIPN, NUP62, IL22, ANGPT1, C1QC, RAB35, NPEPPS, H6PD, LRP6, FCGR1A, NIPA1, RAPGEF3, MEGF10, MUL1, LIF, CXCR3, HRH2, ERBB2,
FPR2, CTH, SCN2A, LRP5, SH3GL3, TMC6, KIF1A, RAPGEF4, PMCH, SLC8B1, SIRT5, MC3R, IL6R, SNX1, F11R, CD28, KCNQ2, PSMD5, PEPD, ADIPOR1, GCH1, REEP1, PLEK, DHCR24, CHUK,
NFASC, EFHD2, NONO, NMNAT1, ARF6, TLR1, FGA, SLC30A6, STIP1, THBD, POU3F2, IFNA17, ULK2, FGF23, FKBP4, KCNC3, FOSB, CREM, H4C7, MDM2, TNFRSF11B, AFG3L2, GRIK5, KYAT1, CHMP3,
UPF1, PIKFYVE, YY1, IFNAR1, QPRT, FLNA, GP2, AARS2, TCF20, ARG2, VAMP1, RNF103-CHMP3, ZNF746, RASD2, SUMO2, CUL3, DLG1, RTN3, TUBB2A, RAB4A, RACK1, SLC25A27, ADA, GBE1, ELAVL3,
PTN, KCNJ2, TKTL2, CASP7, UBA1, GABBR2, TIMP2, FA2H, IRF8, RBM45, TKT, UNC13B, CDK2, SHANK2, NPAS2, EEF1A1, DAPK1, TGFA, APOH, NTRK3, PLD2, CDH2, PON2, ENPEP, ITGAL,
FOXO4, MMP12, GLA, PPP3CA, ANXA2, TCHP, HGF, ADAR, PANX1, DAB1, PRKCD, TDP1, DYNC1H1, HES5, KCNJ6, PENK, ANK3, SNAP29, ATP5F1A, PSMD4, IREB2, GAN, CYP2E1, NSF, RIPK3,
RPS6KA1, SLC5A7, NDUFS3, HCAR2, USP14, CD55, DNM2, SPG21, GRIN3B, TLR6, CTSC, LYN, TUBB4A, FFAR2, PANK1, SALL1, HTR3A, GAB2, DGKQ, XPNPEP3, CDNF, NR1I2, SYNGAP1, HSD17B10, ATP1A3,
CAPRIN1, PRDX1, GIP, SRSF6, HBEGF, NCF2, FAS, HNRNPAB, NRP1, HNRNPF, ENTPD2, CHRM4, GHR, CHIA, TTPA, APOA4, IFNA4, SMAD3, KCNC1, HSF1, MAPRE3, HGSNAT, SNAP23, TRPC6, OXR1,
PLEK2, PPP3CB, SMAD9, ICA1L, TMEM97, LAP3, CACNA1B, AMY2B, BAG1, TPH1, IFNA10, GHRH, SGK1, SNAPIN, SNAP91, NR4A1, SERPINF2, MT3, KLK3, DNER, RBL2, IFNA13, ATL1, TKTL1, PPP3R1,
SLC1A6, SMAD2, TOMM22, HAAO, IFNA6, IFNA5, TPI1, TRIM47, GABBR1, VAMP8, SOX10, TEK, H2AX, GGA3, CYBA, IFNA14, MAPK9, MYRF, KALRN, ALPL, IFNA21, GLE1, UVRAG, ALYREF, ZFPM1,
C1S, FAM107B, LRPAP1, PRDX3, SH3GL1, SACS, CPEB1, PRKDC, AP2A2, IFNA7, SLC2A5, CLDN11, RETREG1, SUPT4H1, DLG3, SIRT4, IFNA8, THBS1, RPS6, IFNA16, YWHAB, ANXA1, BMP4, GCLM, NEUROD6,
NRN1, ZUP1, CCL20, NUBP2, GM2A, AKR1B1, MEF2A, SV2C, G6PD, WASHC5, LONP1, MMUT, ATAD1, SCN8A, EFNA5, P2RY6, COASY, SCFD1, SLCO1C1, IMMT, CDH23, RYR3, FADD, CHRNB2, WNT3,
SCD, AFF1, ATF3, ZIC4, PDE4B, PITRM1, EFNB2, ADRB3, TP53BP1, ANPEP, MARCHF5, ITPR2, STK11, PDGFRA, NFATC1, MANF, SFTPC, IDUA, HCRTR1, NPM1, NDUFS4, TG, MSR1, CCL26, CYP2B6,
PTBP2, MEF2D, LY96, PABPN1, GJB6, PSMC4, EARS2, PAF1, TOR1A, CXCL13, CNTN1, RIMS1, HBB, NYAP1, SEPTIN4, PSMB8, PI3, UBE2K, VDAC2, UBC, HSPD1, ACMSD, ADRA1A, SLC39A8, SYNJ2,
MYORG, ITGB1, HSPBP1, DIABLO, RHAG, DSCAM, SORBS3, SKP1, SDHB, ITPKB, TMED10, LRRC37A, SPARCL1, BST1, PLA2G2A, NOG, MARCKS, AMFR, MIEF2, MAPK8IP1, SLC30A1, COX4I2, CNR2, SLC6A13, RBPJ,
NLGN4Y, STIM2, CLASRP, CHMP2A, PHB2, SMOC1, KIF5C, ALPI, RGS4, SPARC, CEBPD, TPH2, TPO, RANBP2, SRRM2, ARL17A, SLC16A1, AANAT, FBL, LTN1, LIN28A, DNAJC7, ATP5F1B, OLFML3, PIK3C2A,
SLC30A4, DDX6, PDIA3, CADM1, ALDH18A1, PYGB, PRMT1, NGRN, ADRB1, PC, KAT8, UQCRC2, CCNT1, RBM43, FKBP1A, ADRA1D, SOAT1, GRIK4, ALOX15, ANGPT2, TMEM11, CTSZ, USP30, APLN, MLKL,
CERS1, SCIMP, SPTAN1, CALM1, GSTO1, VCL, LRRC37A3, OMA1, GABRG2, XPO5, ZFYVE26, C1R, TGFB2, ADRA2A, ELANE, ACAN, EDNRA, CR1, TCERG1, APOM, AKAP9, MAPK8IP3, SPPL2B, LCAT, TRAK1,
UBE4A, ATG4B, DUSP1, HNRNPU, PPRC1, MLST8, ORM2, UBAP1, CH25H, IRF1, WNT1, CNDP1, TIMM8A, NT5E, WNT3A, MYT1L, KIT, SLC2A8, PLEKHM1, ALDOA, H1-0, HLA-DQB1, DLD, SIGLEC11, SERPINA5,
ITSN1, TAF1, BAG2, MC4R, RCOR1, POLDIP3, PDCD6IP, CFB, SOD3, PLAU, FYCO1, GNPTAB, ATOX1, ANKK1, SRF, XRCC6, CTXN3, SERPINA6, FGF14, CDK1, CALM2, NR1H4, E2F1, BSG, ATP6V1A,
XPNPEP1, PRND, RICTOR, PROS1, CERS2, ANK2, DNAJA1, TTN, BHMT, CD59, F2R, CA12, SDHC, ORM1, TAAR1, KCNB1, CD274, TUBA1A, MIEF1, TUBB, IGDCC3, TJP3, FOXA2, ADI1, EIF3B,
ARL17B, ABCC8, EIF4EBP1, CHI3L2, EIF2B5, CXCL11, SHANK1, NXF1, DNAJA2, MAP4, OLR1, SPTBN2, NDUFA10, S100A10, LAMP5, SNPH, GDF11, EHMT2, SP3, S100A6, WFS1, RUBCN, HTR7, ANP32A, PRKCZ,
ACSL4, TOMM40L, YME1L1, H1-5, APBB3, XIAP, TCN2, LDHA, GAS6, KCND2, CXCR2, MAP1LC3C, WWOX, RELB, NLRC4, TREML1, CRYZ, HNMT, OGN, GRK2, OPALIN, YWHAH, DTNBP1, RCVRN, TRIM8,
YWHAE, RHBDF2, TANK, GRM7, LCK, FLOT2, KCNIP3, SDCBP, CCNL2, PDE7A, AK1, CD80, HAP1, KDM1A, WRN, GOLGA2, PPP1CA, HMOX2, APTX, IRAK4, P2RX4, HS3ST1, MSN, ADK, YBX1,
SERPINF1, LRRC37A2, JAK1, SDHA, TP53INP1, UNC13C, PRKCB, PPP1R12C, NOVA1, NCF4, ELAVL2, GH1, ANXA8, ALPP, TRIM9, MAP6, SPHK2, CLTC, MEOX2, SLC7A11, AHSG, SNRNP70, TNNT2, SNX27, SYNCRIP,
TGM2, GYPC, TXNRD1, RUNX2, TMEM37, PYGL, PYGM, ATP1A2, SERPINE2, ZFYVE1, ADIPOR2, SPTBN4, APBA1, GPR17, ITGA2B, PRTN3, HPX, TCF4, LBP, CDH1, NDUFS2, SLC25A4, HPGDS, TNFSF10, STAU2,
CHCHD3, ATP6V0C, AXIN1, STAR, TSPAN14, NUP98, CIRBP, TGFBR1, WNT7A, KCNQ3, HNRNPR, TUBB4B, MAP3K12, RORA, NDUFB8, EEF2K, TRPC1, RAB27A, CHCHD4, HTR1D, F7, CNTNAP1, CUL1, CTSH, MTRR,
VEGFC, SLC5A1, SERPINB4, CHMP6, PNLIP, GLO1, SAMHD1, RBMX, ELOVL5, ADAM22, PACS2, MAPK7, SYT7, CCL17, APBA2, MAP2K4, CYLD, SRSF4, MBL2, GLS, MAVS, FLNC, VAMP7, ATP6AP2, SELL,
MRPS7, GRM4, CD69, JAG2, ISG15, CCR7, OGDH, CXCL2, PFN3, GSTP1, LCMT1, GAST, RIC3, HNRNPM, ACOX1, UBE2I, UQCRC1, TYRO3, CELF2, VPS54, CDC37, KCNMA1, GLT8D1, DDX4, ARHGEF28

Set: Dementia
An acquired organic mental disorder with loss of intellectual abilities of sufficient severity to interfere with social or occupational functioning. The dysfunction is multifaceted and involves memory, behavior, personality, judgment, attention, spatial relations, language, abstract thought, and other executive functions. The intellectual decline is usually progressive, and initially spares the level of consciousness. (Experimental Factor Ontology, EFO_0003862)
